Organism: Homo sapiens
Source: Harmonizome dataset GeneRIF Biological Term Annotations
Set type: biological term
Association: gene-biological term associations from literature-supported statements describing functions of genes
Measurement: association by literature curation

Genes (61):
CD200, PTPRC, C4BPA, C4B, CYP2E1, TLR2, CALR, C9, C1QA, CRP, C3, ITGB2, NOS3, C1QTNF7, DEFA1, C1QB, ITGB1, CERT1, C1QBP, LRP1, CD14, CX3CR1, PRNP, PDCD1, C5,
MBL2, CFH, CD36, FCGR1A, WWOX, C1QC, ADIPOQ, TRAF1, SPOCK2, ANXA5, CXADR, CD93, SELP, CD40, C4A, AKT1, CCL2, ITGA2, FMOD, BID, C1QTNF5, SFTPA1, CCL19, LAIR1, PTX3,
AGER, CD47, CD52, ANXA2, IFNA2, C1R, GAPDH, FCGR2A, MBL3P, APCS, C1S

Gene set: c1q
